Gene set: Procyclic_form
Species: Homo sapiens
Database: Enrichr library Jensen TISSUES
Set type: genes or proteins expressed in a tissue or cell type
Resource: http://tissues.jensenlab.org/

Genes (39):
PEX2, POLR2H, POLR2L, SMARCA1, MTPAP, PAG1, ISCA2, POLR2G, PTGER1, PGAP1, PEX10, LSM12, CDC23, ASAP2, PIGU, POLR2J, TKTL2, ISCA1, POLR2E, VPS41, PCYT2, NFU1, ANAPC11, AURKB, PIGB,
TTC29, POLR2I, MOB1A, GLRX2, TIMM17A, POLR2C, MT-CYB, TUT1, POLI, IMPG2, MAF1, BOP1, PIGK, CBARP
